Curated Gene Ontology annotations of one organism
Evidence codes: ISS sequence or structural similarity

mitochondrial inner membrane (cellular component, GO:0005743)
- MT-CYB (Cytochrome b): located in, ISS

Organism: Artibeus aztecus
